# Psychophysiological Insomnia

Organism: Homo sapiens
Source: DisGeNET, curated associations
Class: Disease or Syndrome

Associated genes (4):
- ADORA2A (adenosine A2a receptor): score 0.30; CTD; 1 papers
- GABRB3 (gamma-aminobutyric acid type A receptor subunit beta3): score 0.30; CTD; 1 papers
- LMX1B (LIM homeobox transcription factor 1 beta): score 0.30; CTD; 1 papers
- MEIS1 (Meis homeobox 1): score 0.30; CTD; 1 papers

UMLS: C0751250
